RNAi persistence variant
Caenorhabditis elegans, WormBase phenotype annotations

Variations in the persistence of an RNAi induced phenotype compared to control.

Identifier: WBPhenotype:0001828
Parent terms: is a RNAi response variant

Genes whose perturbation gives this phenotype (5):
- smg-2 (Regulator of nonsense transcripts 1): (allele) WBPaper00004325
- smg-5 (PIN domain-containing protein): (allele) WBPaper00004325
- pptr-1 (Serine/threonine-protein phosphatase 2A regulatory subunit pptr-1): (allele) WBPaper00057140
- set-25 (Histone-lysine N-methyltransferase set-25): (allele) WBPaper00050993
- smg-6 (PIN domain-containing protein;PINc domain-containing protein): (allele) WBPaper00004325
